# PMC3666437 F5

Organism: Homo sapiens
Source: Enrichr library PFOCR Pathways 2023
Set type: genes read from a pathway figure of a published paper
Resource: https://pfocr.wikipathways.org/

Genes (19):
MYC REST CDK2 IGF1 ATR ATM MTOR IFNG B2M PERP PIGS CALR BCR CD4 CDK6 CDK4 CANX TNF CTSB

Study: PMC3666437
